Organism: Homo sapiens
Source: Enrichr library GO Biological Process 2026
Set type: genes annotated to a Gene Ontology biological process
Resource: http://www.geneontology.org/

Genes (9):
- P2RY1 (purinergic receptor P2Y1)
- CACNA1S (calcium voltage-gated channel subunit alpha1 S)
- SLC8A1 (solute carrier family 8 member A1)
- RYR1 (ryanodine receptor 1)
- P2RY6 (pyrimidinergic receptor P2Y6)
- GSTM2 (glutathione S-transferase mu 2)
- CASQ2 (calsequestrin 2)
- RYR2 (ryanodine receptor 2)
- RYR3 (ryanodine receptor 3)

Gene list: Cellular Response to Purine-Containing Compound (GO:0071415)
